Gene set: PMC4288173-supp Gku1278 nar-02107-v-2014-File011.xlsx-Nuclear Down-Both
Species: Homo sapiens
Database: Enrichr library Rummagene signatures
Study: PMC4288173
Set type: gene sets mined from supplementary tables of open-access papers
Resource: https://rummagene.com/

Labelled down (26):
ACOT13, AIF1L, BABAM2, BOLA3, CCDC92, COG8, CTXN1, ENSA, EXOC7, FAR2, GART, GBA1, HOXB2, LRRC4B, MIMS2, NIPSNAP1, NUDT16, PDE4A, PRPS1, PSIP1, RCC2, SDHD, TBL2, TCF3, THBS4,
TPGS2
